Organism: Homo sapiens
Source: Harmonizome dataset DGIdb Drug Targets 2026
Set type: drug
Association: protein-drug associations by data aggregation and curation
Measurement: association by data aggregation

Genes (13):
- PHETA2 (PH domain containing endocytic trafficking adaptor 2)
- SMDT1 (single-pass membrane protein with aspartate rich tail 1)
- IP6K2 (inositol hexakisphosphate kinase 2)
- TCF20 (transcription factor 20)
- SEPTIN3 (septin 3)
- SIGMAR1 (sigma receptor chaperone 1)
- TAS2R1 (taste 2 receptor member 1)
- GRIN2A (glutamate ionotropic receptor NMDA type subunit 2A)
- GRIN3A (glutamate ionotropic receptor NMDA type subunit 3A)
- GRIN2C (glutamate ionotropic receptor NMDA type subunit 2C)
- SLC6A4 (solute carrier family 6 member 4)
- CYP2D6 (cytochrome P450 family 2 subfamily D member 6 (gene/pseudogene))
- CYP3A4 (cytochrome P450 family 3 subfamily A member 4)

Set: DEXTROMETHORPHAN POLISTIREX
Link: https://dgidb.org/results?searchType=drug&searchTerms=DEXTROMETHORPHAN POLISTIREX
